# nuclear receptor-mediated signaling pathway

Organism: Rattus norvegicus
Source: Gene Ontology annotations
Aspect: biological process
Evidence codes: IDA direct assay; ISO sequence orthology

The series of molecular signals initiated by a signaling molecule binding to an intracellular receptor of the nuclear receptor protein family, and ending with regulation of a downstream cellular process, e.g. transcription.

Genes annotated directly (2):
- Pla2g10 (phospholipase A2, group X): acts upstream of negative effect, ISO
- Rxrb (retinoid X receptor beta): involved in, IDA PMID:1662118

Further genes annotated to more specific terms (95):
- Abhd2 (abhydrolase domain containing 2, acylglycerol lipase)
- Actn4 (actinin alpha 4)
- Ahr (aryl hydrocarbon receptor)
- Aldh1a2 (aldehyde dehydrogenase 1 family, member A2)
- Aloxe3 (arachidonate epidermal lipoxygenase 3)
- Andpro (androgen regulated protein)
- Ar (androgen receptor)
- Arv1 (ARV1 fatty acid homeostasis modulator)
- C13h1orf116 (similar to human chromosome 1 open reading frame 116)
- Calcoco1 (calcium binding and coiled coil domain 1)
- Carm1 (coactivator-associated arginine methyltransferase 1)
- Ccdc62 (coiled-coil domain containing 62)
- Crem (cAMP responsive element modulator)
- Crkl (CRK like proto-oncogene, adaptor protein)
- Cst11 (cystatin 11)
- Cyp26a1 (cytochrome P450, family 26, subfamily a, polypeptide 1)
- Cyp26b1 (cytochrome P450, family 26, subfamily b, polypeptide 1)
- Daxx (death-domain associated protein)
- Ddx17 (DEAD-box helicase 17)
- Ddx5 (DEAD-box helicase 5)
- Defa3 (defensin alpha 3)
- Dnaja1 (DnaJ heat shock protein family (Hsp40) member A1)
- Errfi1 (ERBB receptor feedback inhibitor 1)
- Esr1 (estrogen receptor 1)
- Esr2 (estrogen receptor 2)
- Esrra (estrogen related receptor, alpha)
- Esrrb (estrogen-related receptor beta)
- Esrrg (estrogen-related receptor gamma)
- Fam120b (family with sequence similarity 120 member B)
- Fkbp4 (FKBP prolyl isomerase 4)
- Gper1 (G protein-coupled estrogen receptor 1)
- Gprin3 (GPRIN family member 3)
- Greb1l (GREB1 like retinoic acid receptor coactivator)
- Hdac2 (histone deacetylase 2)
- Hmga1 (high mobility group AT-hook 1)
- Jak2 (Janus kinase 2)
- Kdm3a (lysine demethylase 3A)
- Kdm4c (lysine demethylase 4C)
- Klf9 (KLF transcription factor 9)
- Med1 (mediator complex subunit 1)
- Ncoa1 (nuclear receptor coactivator 1)
- Ncoa3 (nuclear receptor coactivator 3)
- Nedd4 (NEDD4 E3 ubiquitin protein ligase)
- Nkx3-1 (NK3 homeobox 1)
- Nos2 (nitric oxide synthase 2)
- Nr1h2 (nuclear receptor subfamily 1, group H, member 2)
- Nr1h3 (nuclear receptor subfamily 1, group H, member 3)
- Nr1h4 (nuclear receptor subfamily 1, group H, member 4)
- Nr3c1 (nuclear receptor subfamily 3, group C, member 1)
- Nr3c2 (nuclear receptor subfamily 3, group C, member 2)
- Olr59 (olfactory receptor 59)
- Padi2 (peptidyl arginine deiminase 2)
- Paqr8 (progestin and adipoQ receptor family member 8)
- Park7 (Parkinsonism associated deglycase)
- Pde3a (phosphodiesterase 3A)
- Pdk3 (pyruvate dehydrogenase kinase 3)
- Pgr (progesterone receptor)
- Phb1 (prohibitin 1)
- Pias2 (protein inhibitor of activated STAT, 2)
- Pim1 (Pim-1 proto-oncogene, serine/threonine kinase)
- Pml (PML nuclear body scaffold)
- Pou4f2 (POU class 4 homeobox 2)
- Ppara (peroxisome proliferator activated receptor alpha)
- Pparg (peroxisome proliferator-activated receptor gamma)
- Ppargc1b (PPARG coactivator 1 beta)
- Psmc3ip (PSMC3 interacting protein)
- Ptf1a (pancreas associated transcription factor 1a)
- Ptges3 (prostaglandin E synthase 3)
- Rara (retinoic acid receptor, alpha)
- Rarb (retinoic acid receptor, beta)
- Rarg (retinoic acid receptor, gamma)
- Rbfox2 (RNA binding fox-1 homolog 2)
- Rhoa (ras homolog family member A)
- Rhoxf13 (Rhox homeobox family member 13)
- Rwdd1 (RWD domain containing 1)
- Rxra (retinoid X receptor alpha)
- Rxrg (retinoid X receptor gamma)
- Safb (scaffold attachment factor B)
- Scgb2a1 (secretoglobin, family 2A, member 1)
- Snw1 (SNW domain containing 1)
- Src (SRC proto-oncogene, non-receptor tyrosine kinase)
- Taf7 (TATA-box binding protein associated factor 7)
- Tbx1 (T-box transcription factor 1)
- Thra (thyroid hormone receptor alpha)
- Thrb (thyroid hormone receptor beta)
- Tmf1 (TATA element modulatory factor 1)
- Trerf1 (transcriptional regulating factor 1)
- Trip4 (thyroid hormone receptor interactor 4)
- Ube3a (ubiquitin protein ligase E3A)
- Ubr5 (ubiquitin protein ligase E3 component n-recognin 5)
- Vdr (vitamin D receptor)
- Wbp2 (WW domain binding protein 2)
- Ywhah (tyrosine 3-monooxygenase/tryptophan 5-monooxygenase activation protein, eta)
- Zdhhc7 (zDHHC palmitoyltransferase 7)
- Zmiz1 (zinc finger, MIZ-type containing 1)

Identifier: GO:0141193
Synonyms: nuclear receptor signaling pathway
Parent terms: is a intracellular receptor signaling pathway
Child terms with annotated genes: thyroid hormone receptor signaling pathway (4); nuclear receptor-mediated steroid hormone signaling pathway (67); peroxisome proliferator activated receptor signaling pathway (9); nuclear receptor-mediated bile acid signaling pathway (3); retinoic acid receptor signaling pathway (25); vitamin D receptor signaling pathway (4)
